Organism: Homo sapiens
Source: Harmonizome dataset JASPAR Predicted Human Transcription Factor Targets 2025
Set type: transcription factor
Association: target gene-transcription factor associations predicted using known transcription factor binding site motifs
Measurement: association by computational motif search

Genes (2500):
AKAP17A, H4C15, H3C7, CST8, MSR1, OPN1MW3, PRR23D2, SLC38A1, OR8H2, DLC1, ZRANB1, GYPE, TUSC3, PP2D1, ITGA10, TAAR8, CD163, GPR21, CD200R1, YY2, EVI5, MMP12, OR9K2, SLC13A1, POSTN,
OR4K17, ABCA10, OR6C6, PCDHGA9, OMD, OR4C6, SLC5A12, BUB1B-PAK6, HTR3E, FCRLB, CLRN3, CREB5, PCDHB14, OR8G1, OR8H3, TMEM212, PFDN4, PSMA7, ZFAND2B, API5, CFI, TMPRSS11B, DUSP28, OR2L5, GMNC,
OR52N4, PRPSAP2, OR5D16, TRIM49D2, OR2G6, TSPAN19, LRRIQ1, FABP9, CTR9, LURAP1L, OR5T3, FABP2, OR8U1, MEF2C, IBSP, KLB, PTPRQ, LRRC37A3, UBE2E3, SNX2, ARTN, CCDC172, ZNF620, RGS18, ZNF619,
ASMT, NLRP4, SPMIP7, IGSF5, OR4K14, ZNF117, ERV3-1, SLC25A46, UBA3, COPS2, FASLG, RGS1, IFNE, TAX1BP1, KIAA0408, ADH7, EIF4EBP2, DOT1L, EPYC, WFDC11, PCDHA6, AFF1, HEPACAM2, GNAO1, CRB1,
OR6C3, DCAF8L2, OR4S2, ZC3HAV1, KIF2B, RBM33-DT, PDE8B, PDK4, ETFRF1, AICDA, SUCNR1, DYDC2, SPTA1, OR4K2, CYLC2, GPRC6A, OR2M3, IQCJ, PLN, TRIP4, PCLAF, OR8J3, MRPL48, GPHRA, DDI2,
HEPH, IL5, PTHLH, OR5D18, TMEM209, RNLS, TMED7-TICAM2, VWA2, RNASE9, DNM3, OR7C2, CLDN12, OR5AL1, OR4L1, ASB4, OR5L2, ASB14, SMARCAD1, SLCO1B3, PRR27, CSN1S1, DEFB112, OR2L2, ODAM, KLRC2,
PCYOX1, MARCHF2, FUT5, TM4SF20, H2BC4, TRIM48, TMEM17, OR4Q3, SPATA7, PCDHA3, AKR1C1, OR2A25, KLRF1, TENT2, AGFG2, TMPRSS11F, ICE1, OR52A1, CYP7A1, OR4N2, TSPAN6, SPATA9, LRRC69, LRRC70, ENTHD1,
TRAFD1, GPR141, OR5K3, KLHL41, OR10AG1, OR2L13, TAS2R10, CUBN, PITRM1, FAABTP, ASB11, COBLL1, SOSTDC1, PSKH2, S1PR1, IL9, TFEC, PLCL2, WDR41, SCN3A, TMEM156, PM20D1, CRYGS, HTR3B, OR5M3,
STRIT1, TECTB, NDEL1, CPA5, FNDC7, HECA, TRIM64, FGF12, DNAI7, SUPT20HL1, PXDNL, CTSV, ZNF417, OR5AS1, DTD1, COL14A1, IGSF6, OR2L3, GLRX2, FUNDC2, ADAM20, XPOT, DSCAM, PMEL, IMMP1L,
PM20D2, RRH, GLMN, SLCO1B1, OR4K5, RBM14-RBM4, PGC, RFPL4AL1, RFPL4A, PMF1-BGLAP, NIPSNAP3A, LIPI, OR13G1, GOLGA8N, SPRYD4, ETNK1, OR10K1, FIBIN, RAP1B, DTNA, NECTIN3, SLC18A1, CCDC7, KRTAP21-2, OR2T12,
OR13A1, PIK3C2G, OR10G4, DEFB105A, DYNC2H1, CEPT1, TMPRSS11A, SNX24, ABCA9, CYLC1, DMAC1, SCHIP1, ZNF784, SPATA6L, MYRFL, OR1L4, PCDHGA10, SCYL2, MIPEP, ROS1, PCDHA11, GSTA5, SULT1E1, GFRA1, CAPN7,
FYCO1, PRDM9, TMEM39B, GNAT3, OR6F1, EBAG9, CCNB1IP1, OR5P3, SNCAIP, RIC8B, HSFY1, ZBTB33, CWC27, CMC2, OR10G8, OR4Q2, SPDYE8, GALNTL6, LHX8, COL28A1, CDC42SE2, CXCL8, RXFP2, PCDHB12, MLPH,
MALRD1, NOX3, DCBLD1, CSNK2A2IP, TRAK2, SHOC2, DGKB, ARHGEF18, EPC1, DACT1, GYPB, MOCS2, PRAMEF26, NYAP2, TLR1, TLR6, MRPS30, CTLA4, OR4C11, SCML4, TARP, IDS, BPNT1, OR5T2, HYAL4,
GNL3, ELMOD1, CHGA, OR1Q1, DDX60L, ZNF681, COL5A2, TOX4, STX19, DLGAP5, EHHADH, AGXT, ANKUB1, ZBBX, OCLN, CATSPERB, UBN2, SRI, SLC15A5, ZMPSTE24, CTAGE8, LRRC19, UGT3A1, AGR3, HTR4,
ANGPTL3, OR5AR1, OR10A3, KRTAP22-2, CSGALNACT2, RSPH4A, SELENOI, IL36RN, VLDLR, NAPG, PSMC2, ABCB1, CCDC152, GMNN, GABRA1, KRT24, DTHD1, OR10K2, ZNF596, OR10Z1, CEP290, PTPRC, SOCS4, SPRR2E, YAP1,
RTL8C, SLCO1B3-SLCO1B7, SCPPPQ1, SBDS, MANEA, DIRAS3, OR6C65, NXPE1, ANXA10, ZNF728, DEFB126, SLC16A7, OR2A14, IQCF1, PRKG2, ALG13, CEACAM21, ARHGEF26, CXXC4, MYH15, ZNF585A, TRPC1, CPA4, CCR8, CPAMD8,
ACY1, PCDHGA7, HESX1, DEFB114, OR5I1, CENPF, GYS2, OR8I2, EYS, CCNG1, LEKR1, MYPN, SPRY1, DEFB119, NME9, CPNE2, TRAPPC3L, WDR76, MFAP1, RRAGB, ELP4, KLHL15, PTPN22, POLR3B, CYSLTR1,
DAPK1, APOH, PLGLB1, SLITRK6, TUBD1, ANKRD30B, LCOR, OR1A2, PPP1R9B, KLRK1, TMPRSS11E, ITFG1, LACTB2, ANO5, RADX, H2AC11, SLC35F4, XIRP2, EBLN2, OR2T10, OR8H1, OR51F1, CD83, ADAM28, SPINT4,
FAM110A, PPARG, OR4N5, OR8D1, CCR2, OR6C68, MGAT4C, OR56B2, OR52J3, FKTN, ASB15, DLX1, IL15, TRPM8, GPA33, GRIA1, DUXB, GJA8, SLC9A4, NPVF, FMO4, DEFB130A, FAM240A, SSU72L6, ATXN7L3B,
OR4C45, LRRN3, GJE1, MSRB3, CR2, CNTNAP2, CD200R1L, CRYAB, VPS72, L3MBTL1, PCDHA10, ZNF536, SAMSN1, OTP, PLCL1, PROSER2, OR56B4, ABCA6, TCEAL4, NUDT15, SPINK6, FFAR2, ZNF280A, VN1R1, ZPBP,
GPC6, EFCAB5, SPIRE2, MORC1, FAM47B, PAFAH1B1, MSANTD3-TMEFF1, SPNS1, PNKD, OR5K4, BBS12, AMY2B, GLIPR1L1, VDAC3, YJU2B, EPB41L1, OR6C74, OR6C76, ZNG1B, EVI2B, EMB, TSLIG3B, COPS3, MAB21L2, GABRG1,
OR8K1, SUCO, CENPW, DPYD, CORT, CABLES1, OR11H7, ALG10B, OPN3, ZNF444, FAM240B, OR4M2B, BRIP1, DNAJC12, OR2M2, ABCB5, RNF125, PCDHGB7, CLCA4, BCAS4, CLEC2D, DSPP, OR4P4, OR10A7, TNKS,
CFHR3, PCDHB15, NUBP2, OOSP1, OSTN, IGSF23, SMIM30, OR5T1, MANBAL, A1CF, SLC26A3, CEP128, BMX, CARD8, KCTD4, B3GNT5, GLRA2, CTNNB1, CSTL1, FPR1, B3GLCT, OPRPN, CPHXL, TRIM51, DPH2,
NACA, GAR1, TRIM24, SULT1C4, CSTF3, NLRP11, PRAMEF6, SPINK13, OR1L8, GPR52, SACK1B, SERTAD4, UTP20, LRIT3, ARHGEF33, VN1R5, PCNX4, ZNF595, TEKT3, PCDHGA5, OR5D14, KRTAP19-8, ACBD7, ELMOD2, TSHR,
CASP8, CARD18, AGTR2, LIX1, AP1AR, EIF2S3B, ARL14EP, CLVS2, PCDHA9, AASDHPPT, OR4F15, OR5J2, MARS2, ANTXR2, PSKH1, CLDN34, OR4C16, NTMT2, PNLIP, TTC12, SNX31, TARS2, NSUN7, ZNF486, SENP8,
SCG2, ZNF90, RNF212B, SPTAN1, IGIP, CDRT4, MROH9, RASGRP3, SLC22A9, SLC23A1, OAS1, COG3, COPS5, MSANTD3, TVP23C-CDRT4, INVS, MAGOHB, KCTD6, NUDT19, CYTIP, ZCCHC8, OR6N1, TDRKH, CHURC1-FNTB, RTTN,
HLA-DQB2, ZNF519, SALL4, RASSF6, OR8S1, TBL1X, MTR, NKAPD1, KRTAP2-2, PSMB1, HFE, DCN, PAGE5, EED, PFKM, RBMXL2, OR9Q2, ZNF670, ZFP69, ZNF292, SAYSD1, THEMIS, RNF133, CMTR1, TM4SF4,
UGT1A5, FCGR1A, BCAP29, OR2J1, BAZ1A, MRPL58, TRIM51G, SRD5A3, LGALS9C, INSL5, PAG1, ANKRD44, SLC16A9, CD1E, DYRK1A, LRRTM3, RB1CC1, IL38, SLC2A2, C6orf89, OR6Y1, ZMAT4, FAM47E-STBD1, TMEM225B, IGBP1,
KRTAP19-4, ATP6V0A4, BPIFA1, KCNJ13, RERGL, MAVS, SETD1B, KRTAP4-4, SLC22A7, ITIH2, TAS2R13, TRPC6, OR10C1, DDIAS, OR5M1, TCP11X2, OR8B12, NBPF4, CHRFAM7A, SZT2, PPIP5K2, MED8, HIGD1B, ZNF518A, OR2B2,
GIN1, TLR8, PCBP2, MAGEB17, PPP1R36, CXCL13, FKBP14, ACSS3, HLA-DMB, TRIM6-TRIM34, DEFB107B, CERKL, HDAC1, OR1B1, BPIFC, MACC1, CDC73, ERMP1, HMSD, DMAP1, SNRPN, OR5H6, IDO2, GZMH, OPN5,
AP5M1, TMEM126A, MYH1, MYH4, EIF4H, BRD3OS, SUGCT, FAM204A, DCD, NFATC4, PCDHGA3, ERMN, DEFB110, AGBL5, GRWD1, HTN3, STRADB, RNASEL, NUDCD1, ZNF664, TMEM176B, COL4A6, COL4A5, TAS2R9, CACNG8,
OR4F17, RIPOR1, SORBS3, SLC25A38, ZIM3, PDHX, PRKDC, OXSM, ZNF789, CCDC54, TYRO3, SEC11C, UFM1, ZNF212, FUT9, ZNF737, SLC38A11, PCDHGA12, CNDP2, TDO2, OR2B11, THSD1, SGK3, PBOV1, HNRNPA1L2,
FETUB, OR6M1, OSBPL9, OR5K2, PDCD2L, ENAM, RBBP6, COL4A2, IL12RB2, CCDC81, OR6C2, SLAMF7, SLC11A2, CTNNBL1, TNPO1, CFC1, GCG, PROC, VDAC2, ANO3, PKD2L2, TMLHE, MYH8, A4GNT, YPEL2,
C3AR1, HAO1, PHF24, FLACC1, WASH8P, SIDT1, DMRTB1, CTSS, RPTN, SMIM19, RIPPLY2, DCTN6, VWA8, MAT2B, TCEANC, ALAS2, APPL1, PUS3, AGPAT4, CEP41, RNASE3, RNASE2, SNTG1, TMC1, CRY2,
ARSF, DRAM2, PCDHB3, TIPARP, MEP1A, SLC22A10, OR4N4, PRRG4, OR4F6, PRKCH, ZCCHC13, UTS2, OR52E1, SLC48A1, USP43, TMPRSS3, OR2T8, GORAB, SLF1, OR4N4C, STS, SEC23B, IL31RA, MRPL9, DEPTOR,
KIFAP3, ITGAV, STARD3NL, OR14J1, NDNF, MPV17L, TRIM22, FRMPD4, VANGL2, GOLGA1, PEX7, CLEC17A, TRPA1, GOLGA8T, GOLGA8H, GOLGA8J, MS4A1, OR5L1, NDUFA8, NBPF19, CDKL4, AGAP4, RNF128, DDHD2, ANKFN1,
NXNL2, LMNB1, CLPSL2, APOL3, LRRC31, ZFP30, KRTAP4-2, HFM1, FAM110B, CRIPT, RGPD1, OR2J3, TMEM191B, TGIF2LX, PTX3, MAGEB16, PPP3R1, SUCLA2, GRXCR1, SPDYE18, CLDN10, IARS1, PYDC5, VEGFD, GPR149,
PLA1A, CUZD1, PCDHGA6, HSD17B3, TFAM, BNIP3L, WFDC13, ZNF766, NMS, RASSF8, ZNF43, NPM1, USP20, CUL4B, MIER3, GTF2IRD2B, PLAUR, MECP2, CCDC18, TRIM60, RSPH14, GDF5, OTOR, KDM1A, SPATA18,
EPHA3, FGB, ABHD5, LPL, ZNF614, BAAT, PIBF1, ZNF14, FAM153A, RUNX2, ST3GAL6, DNAL1, EDARADD, TIA1, FDXACB1, NTS, GASK1B, TEX46, FCER1A, MGA, RRM2, SMR3A, KRT222, SPATA31E1, THADA,
PALMD, MPZL3, ACSM4, FLG2, BCAS2, IL34, EI24, CD101, SMTN, OTOL1, SGCG, FAM216A, MRO, MAGED2, SERF1A, SERF1B, GIMAP2, HECTD2, ADAD1, ASPN, FOLR2, OR4K1, BLK, GLYAT, TPBG,
CD163L1, FGL1, TRIM13, TRPS1, KLRC1, CCDC116, FIGN, ATP12A, SIN3A, CXCL11, DMXL1, CASP10, NPIPB11, PBRM1, OR2D3, POU2F1, TOR1AIP1, VSIG2, MRNIP, ASDURF, DEFB130B, F13B, TUBAL3, CFAP91, SPATA13,
ILDR2, TDRD15, ATP6V0A1, ZNF677, MAEL, SLITRK1, THEM4, IFNG, CTIF, FBN2, GTPBP1, ARHGAP11B, PDE7B, SLC35G1, FAM24A, CFHR4, CLEC3B, BEST3, MS4A3, PAPOLG, HRNR, H4C7, GSTA1, GSTA2, PAMR1,
MC2R, LDHD, GRAMD2B, CFH, FBXO16, CDADC1, HLA-A, HMBS, FANCG, PLEKHF2, TRAPPC8, EPGN, IL13, ATAD1, RNASE12, SLC7A9, PRAMEF11, CTAGE15, ZNF546, ZBTB35, KCNK2, PCED1B, MRPL47, SLC40A1, CLK4,
MGST1, DEFB113, TSACC, PIN4, LIMK1, SCAP, CHD7, MPZ, OR51L1, CA13, HAUS6, FANCD2, XKR9, LMO7, PPP1R10, NCF1, PCDHB4, OR4K15, ADAM32, OR52H1, UPK3B, LDHA, GJA9, FAR1, OR11A1,
TEK, ZNF687, ARL14EPL, HTR3A, IMPG2, ZNF608, GPR32, DPY19L4, HAO2, NBDY, MRE11, GARS1, PHOX2B, ZNF112, PDK2, GOLGA8B, OR2T33, WIF1, KDM2B, PCDHGA1, IL20RB, CMC4, FAM174B, TAF2, KMO,
GEMIN2, KCTD3, TNMD, ZNF93, EYA4, PCDHGA11, SDC2, JCHAIN, CCDC38, TNIP3, GABRA2, MEF2B, DET1, IL17RD, CRISP3, TNFSF15, YOD1, PPARD, RFK, BTN3A2, OR6C70, LDHB, MICAL1, ACOT1, PCDHA4,
CCR6, OR51B2, SP140, UBLCP1, SLC9A9, SEMA3A, OR2L8, RFXANK, CCDC66, TRIM39, GBP2, CEP162, CD2AP, SLC7A13, MTRES1, PLAAT2, BORCS8-MEF2B, VPS13A, IQCJ-SCHIP1, INPP4A, SERPINI2, OR4K13, UGT2B10, NOX1, TRDMT1,
SMC4, MYL1, GLIS3, VPS26A, OR13C5, NME4, ANKEF1, LRRD1, MYH10, BICRAL, SLC25A31, OR4D1, POC5, OR2K2, MKRN2OS, EXOSC10, CDPF1, NUP155, FUZ, GLT6D1, RPP14, ZNF66, KCNH7, LYZL1, PIAS2,
LPA, TPH2, PBDC1, PPP1R7, TSFM, MOGAT1, PPP2R3B, TMEM71, RPUSD3, SPRR1A, MITD1, OR2W3, VAMP7, FABP4, HADHB, RUNDC3B, SERPINE3, SLC35G6, RPL11, MYH14, MRPL30, RDH8, COL3A1, RBL2, PRRC2A,
ST6GALNAC5, FZR1, HTD2, PALS2, GALNTL5, NEIL1, LRRC17, SLCO1A2, PKIG, ARG2, RAD51B, AS3MT, OR51F2, HLA-E, PLA2G1B, PRDX1, MMRN1, ZC2HC1B, SCIN, BFSP1, CRYGA, PLK4, MYCT1, OR5K1, CTHRC1,
SPINK5, OR5B12, NELL2, KLRC3, SWT1, SACS, AKR1E2, CFTR, DSTN, ZMYM4, ZNF221, DNAAF4, CCDC200, OOSP4B, LRTM3, TPD52L3, C8A, TRMU, SMR3B, S100Z, RNF220, RFC3, OR51Q1, ATP6V0D2, ZNF821,
SLCO1C1, AP3S2, NPL, CPSF4, RPL14, BRSK1, SELENOP, RTL9, PLPPR2, FERRY3, FGG, NXF3, ANK2, OR2B3, OR6N2, CDH19, CT83, CADPS2, TSPAN13, IFI35, ZNF674, BDNF, WASF2, PRPS1L1, GLIPR1L2,
FTCDNL1, FOXN3, LSM6, DBR1, POLN, APBB2, JAK2, GLRX5, PIH1D2, EFCAB3, ZNF708, FBXO38, PRSS56, SLC24A4, GEMIN8, OR10G3, ZFP37, RAVER2, PLXNA4, OVCH2, CHD1L, HAUS3, CA1, HSD3B2, PCDHB6,
CD40LG, HINT3, RBBP5, MTMR9, SYK, SEMA4B, SEPTIN14, RARS1, WDCP, ITPRID1, GSDMB, INSL4, AZIN1, RMND1, PHF3, ZC3HC1, CDY1, SMAD5, CAV1, UGT3A2, SMNDC1, EXOSC2, CCDC28A, DNAJB6, PRCP,
TMEM52B, SRPRB, FGF7, RPL38, ZNF718, TCHHL1, OR2J2, CCDC141, MRPL50, DDX42, ADO, RHOF, CDY2A, ACR, PTPRM, APOBEC1, PLCB1, BPHL, SLC35A3, PELI2, TMPRSS4, FLAD1, COQ8B, OOSP4A, OR9H1,
DCPH1, ITGA1, TRIML2, LEUTX, SFRP4, PELO, MARVELD2, RPL37, DGKH, GRPR, PGBD2, PRL, GPR137B, OR2A42, COQ10B, GZMK, CEP164, LDB2, PHB1, CDC42EP3, SMU1, GLRB, ERCC1, POLR3F, RPL4,
LYG2, ACAD10, WFDC10A, IQCB1, LUZP2, REPIN1, SPINK14, GUCY2D, DUSP12, CASP1, KRT23, UGT1A3, LYRM7, GPR87, NEBL, MTFP1, TUT7, ETFBKMT, CMKLR2, KRTAP2-3, PTPMT1, MACROD2, SYT1, SKA3, IL26,
SERPINB8, ERVV-1, KLHL10, ALDH1B1, COX7A2L, ROCK2, SMIM18, HSD17B2, SSR3, PAGE2, ARL2BP, HOOK3, PRAMEF12, ZMIZ2, OR10R2, CXCR2, OR9A2, RPGRIP1L, PREX2, SUPT20H, NPAT, PCDHGB5, PCDHGB4, NEK4, KRTAP21-3,
HTR2A, TM9SF4, KPNA2, ZKSCAN1, NOP56, USP30, KIAA0825, ARGFX, PSMA4, TMPRSS15, CHP2, XPR1, MEST, SS18L2, ZNF396, JAM3, GALNT3, NEUROD1, MRGPRX3, ACADM, KRTAP13-4, G6PC2, KRTAP4-9, BSPRY, MPP2,
LPGAT1, BMP4, TAS2R16, TRIM42, TRDN, AOX1, DIMT1, PRODH, ZNF554, NDUFA9, SDCBP, OR2W1, MYOM2, FCRL5, SNX1, SNX7, DLAT, TUBB6, GJA10, NME5, ATG10, FDX1, TMEM244, PRODH2, UGT1A4,
ZEB2, AIG1, SEZ6, OR8A1, SLC26A2, ST13, LY86, IPO11, LRGUK, AKAP3, TAS2R7, ANGPT2, GDA, NT5C3A, DNASE2B, STXBP3, KRTAP23-1, RABEPK, ZNF770, OR6K3, OR6K6, RARS2, TMEM41A, ORC3, POP5,
CNGA3, MRPS35, MFSD1, SERPINA7, SHROOM3, OR2T6, BMP10, UFL1, TRPC7, STATH, BORCS7, CIAO2A, PPP4R3C, CCDC196, TMEM272, CENPVL1, H3C13, ZNF892, LRIF1, MGP, PI3, LRRK2, CAPZA2, P2RY12, HMHB1,
OAZ3, SCFD1, BTNL2, CTNNA3, MANSC1, TFAP2D, SCGB2A2, FER, OR10G9, WNT5B, ABRACL, DNAH11, CLCN3, HYDIN, DPPA4, TRIM43, B3GALT5, FMN2, NNT, ATG12, EPC2, WDTC1, CASP4, KITLG, IMMT,
DEFB103B, PIGB, CPED1, RTCA, PCDHB13, PRRG2, ENY2, MYOT, KRTAP15-1, OR10X1, SF3B5, OR9G9, HOXC12, ARID1B, MACROH2A1, GET1, NUDT4B, ALKAL2, GUCA1ANB-GUCA1A, ZFHX4, FANCC, CHCHD2, SCO1, TAAR9, UNCX,
OR9I1, LPAR4, OR2AP1, CLPSL1, MFN1, GNG11, PCGF6, METTL2B, IFNAR1, MAPRE2, NKAPL, APOOL, ZNF124, SAMD9L, FOXC2, GRID2, UPK1B, OR1S1, TRIML1, IL18RAP, PLAC8L1, GRID2IP, MMAB, SLC38A3, SREK1,
OR4D6, HNRNPA3, CHST12, RRM1, ZC3H12D, ITGB5, SAMD9, PCDHA13, RMDN1, CNGB3, CAPZA1, OR2F1, RPS23, TRIM50, CLEC4G, MTIF2, ADAMDEC1, CNKSR2, RB1, KLHL7, SERPINB11, EFCAB9, SYNM, ZNF3, ALPK3,
TFAP2B, FEZF1, MIA3, SPATS2L, ZNF676, ACSM5, FAM47C, FZD9, LPAR6, PLOD1, ARMCX5, UBB, VCAM1, OR5AK2, APOL6, EIF3CL, GPRC5C, GNB2, KRTAP9-3, GPR171, DCAF15, NLRP5, MAP4K4, EFR3A, CYP4B1,
DZIP3, ST8SIA5, NCK2, BRPF3, UGCG, GAP43, PTCHD4, NRXN1, PLEKHM2, RNF6, MLNR, PKN1, TDRD3, PLSCR4, HAS2, ROBO2, UNC45A, TRIM74, GPR22, MFAP5, C1GALT1C1, ASB12, XCL2, NOL6, DDR1,
LARS2, SPICE1, THRAP3, MCM4, SGPP2, LIX1L, TGIF2LY, PCDHB7, TMTC3, CPNE3, PRMT1, MTDH, RAB9B, RBM11, ZNF18, ZACN, PSMA6, SRR, ZNF99, COL10A1, LRFN3, GAPVD1, TNFSF13B, AXDND1, UGT2A3,
UGT2A2, OR51B6, ARHGAP5, PRKCI, SETDB2, CABYR, SAA4, GPR82, SLC35A1, CLVS1, ATP6V1G2, SPATA21, LYPLAL1, SLC25A4, USP40, LMNTD1, OR9G4, OR2T5, FKBP6, NFIA, MACROH2A2, SMIM40, H2BC5, PLAAT4, TLCD3B,
NOPCHAP1, TRMT9B, TAFA4, POU2AF2, PRRT1B, CIMIP4, PGCKA1, NSRP1, PRKAR2A, PHACTR1, ERGIC2, PDE11A, ABI2, PPFIA4, MOB4, PGR, OSGEPL1, ZYG11B, FSHB, TTC14, SERPINA9, HTN1, KDM4D, ADNP2, PRAMEF14,
ARL4A, MT2A, COPS7A, ATP2C1, PLSCR2, LRRC41, POLDIP3, DUSP21, TIGIT, MRPL44, KPNA7, DEFB116, GPAM, BAG2, FZD6, FGF13, OR56B1, RHAG, PTBP2, PARP15, NOL11, KRTAP9-8, KRTAP9-4, GALNT6, SLC25A27,
CCDC82, OR56A5, STK35, UTP6, TSHZ1, QRSL1, ATOH1, C1D, STX8, CWC15, RTN4IP1, TRAF3IP2, TGFBR2, OR1L6, DTX3L, MATR3, MED7, OR10A6, IQCC, CRISP1, PKD1L3, SLC46A1, USP25, ARHGEF7, GRHL2,
GUK1, VPS45, IFIT2, FAM43B, ZIC1, CDK7, LECT2, GTF2E2, UBTFL1, CFAP52, DYNAP, RNF185, TAF15, CYP39A1, TSPAN1, RAB36, SRPK2, SLC2A5, AKNA, STX11, CNNM1, FKBP7, FAM13B, SELE, SQOR,
RFLNB, FYB1, TLCD4, ATP23, PRAMEF13, CFAP299, IFNAR2-IL10RB, SPICP3, NGLY1, ENOX2, PKHD1L1, IFI44, LHFPL3, SERPINB13, RGSL1, PLRG1, HBE1, TBK1, ANXA3, SLC10A5, HEXIM2, KCNJ5, CPNE6, LTBP4, TNFRSF19,
OR51B5, WBP11, ZMYM6, HBG2, H1-7, OR14L1, TMEM165, SMPD2, OR4A47, ASXL3, HLA-B, SLC38A9, CHIC1, FANCL, PPIG, BROX, C8B, BMPER, RMDN2, DENND1C, ALMS1, MUC15, CDKN3, XRRA1, GABRR2,
PCMT1, FATE1, EHF, ZNF2, GLYATL3, NANS, GULP1, CLEC7A, PRKG1, PMEPA1, PLGLB2, PPFIBP1, FSTL5, NFAT5, MED23, UQCRH, GABRG2, TTC36, OR10G7, PPP1R12B, IL33, SERPINC1, POLM, POLR1B, DHRS9,
NMUR2, CLCN5, MPG, FAM216B, DDX27, GNAS, GIMD1, TPX2, ICOS, SEC24C, ELK4, COX15, FGFR4, BRINP2, OR13D1, TMEM63B, CYLD, CCZ1B, TBR1, CACNA1D, AMTN, SCARB1, PCDHGB3, TTC39C, DHDH,
OR51A7, IL22RA2, CUTC, ATP11C, LCE1F, ENPP3, TMPRSS11D, MBNL1, MS4A6E, NEO1, TAS2R39, CLTC, LIPK, PCDHA5, PTP4A1, S100G, KRTAP6-2, TMEM178A, HIVEP2, NPIPB6, ZNF705A, OR51M1, MCM3AP, ABCC10, RBL1,
SPCS2, CLDN14, AK5, GPX8, SULT1B1, MIX23, PRXL2A, SGF29, MINDY2, GALNT17, CFAP73, SSU72L5, OR5D3, GOLGA8Q, CASQ1, NAT9, CHMP6, FUT2, GFRAL, GFM2, CDCA7, NSA2, APBB1IP, ITM2B, ZBTB8A,
SAP30BP, TSPAN33, CELA2B, IPO5, SLITRK5, SULT1C3, AGPAT5, OR2AE1, NEUROD6, DHRS2, TCEAL2, ZNF879, CPLX4, ADH6, ERC2, OR5V1, RFTN2, ZNF235, OR5F1, UQCRHL, KCNJ2, CRISP2, MS4A4E, PDE6H, EDA,
RALGPS2, ARID2, ING4, FBXW10, RECQL5, PCDHGC4, PYROXD1, TRIM49C, ZSCAN30, RPS8, SELENOK, H3-3A, GARIN4, SPATA31F1, DORIP1, CHMP7, CCDC175, SERPINB3, SPATA19, NYX, CFAP126, RAB27B, LRAT, AEN, CSDC2,
HOXA6, GPR65, PLAC1, INPP1, GLB1L3, ARL9, TAAR6, CHRNA9, CRISPLD1, SSB, DNPEP, CCDC179, LMOD3, PCDHGA4, KCTD20, AAR2, ZNF621, POU1F1, PRAMEF10, NOX4, STAMBPL1, DYNC2LI1, ABT1, KLRB1, TNXB,
CORO7-PAM16, MGME1, SMAD1, PNN, CNPY4, DNAJB13, KRTAP5-10, SEMG1, HVCN1, RPA4, PCDHGB2, DTWD2, PLA2G4A, TMEM150B, ZKSCAN3, TAF6, OR4D10, OR4D11, ECM2, ANKRD36, ALOX15B, EXOSC3, GLTPD2, CHRM5, AKR1A1,
DAZAP2, RCC1, C4BPB, GSTO1, LARP1B, OR5AC2, DNAJB1, ANXA1, LANCL1, OR4M1, HOXD11, AMPD2, CD37, ZNF483, ZNF484, IDNK, OSBPL10, KRTAP4-8, ZNF160, HACD3, NDUFB5, ANKRD49, SLC10A7, CYP4A22, SPAG1,
P4HTM, ADCYAP1, ZC4H2, RAD52, STK31, IFT80, MYO16, RASSF3, SLC43A3, OR51T1, MUC20, NPIPA5, SPDYE11, OR52B4, MROH2B, KNSTRN, LY6G6F, KRTAP4-11, SLC26A11, FAM221A, ARHGEF10, SEPSECS, UFC1, MRPL54, KRT28,
NCF2, OR2B6, SCOC, DIS3L, TSG101, THAP5, PPP1R9A, DEFB103A, TMEM144, PIGL, GMEB2, IFT22, SNX21, PYDC2, LCA5, VIM, ESM1, PIK3CG, KRTAP22-1, DTX4, DTX2, NUP205, ZFP2, RGS21, PNPLA8,
NPIPB7, SLC22A8, HADH, MRPS33, F8, VSIG1, MYL10, COMMD4, SPRR2A, DPP6, TNNC2, CXCL10, PLEKHA2, RIPK4, CRYBG1, SNU13, CYRIA, REXO5, TCIM, PLAAT1, GARIN1A, IHO1, H2AC7, OR52P1, SPDYE12,
NPIPB12, NICOL1, TMT1A, MBD3L2B, SSU72L2, SPMAP1, CT47C1, KRABD5, SRBD1, GSDMC, GCNT3, RAB33B, ZNF304, OR2T35, ZNF410, TMEM252, KRTAP3-1, IFT43, ANKDD1B, PDHA2, RFPL4B, LSM8, CKMT1A, CKMT1B, RPAIN,
GNE, AGAP3, ARL13A, MAPKAPK2, FBXO40, KIAA1210, MRPL19, DDX25, CCL15, OR52K1, TRIM58, SNURF, CPA2, SPO11, KLF5, NOX5, KIF7, CLRN1, VNN1, KLHL5, GPR15, PLXNC1, SLC14A2, RBMXL3, KRTAP19-5,
OLR1, PHC1, IL13RA2, DYTN, GBA3, BOLL, ACLY, TRIM23, DNAJC24, DNAJC21, ARHGEF9, PARL, ADGRF4, GLRX, CYP4Z1, NCAPG, ANKRD1, ST18, SMG8, SH3YL1, OR14A2, LOXL1, OR10T2, MYRIP, KAT2B,
OR4E1, TMEM222, SNAI2, KCNU1, GORASP2, LGALS3, MID1IP1, TTC8, MMP26, LBX1, SEC24A, STX7, PFDN2, OR4C15, INIP, OR1L1, ATF6, ALDH16A1, OR12D2, GIMAP4, UCN3, CACNA1C, DCDC1, DUSP11, IL5RA,
IPCEF1, PCDHB8, NDST4, SLMAP, MAGEA8, ACTG2, MAGEB10, LCE1C, NOTO, MBNL2, FSIP2, P2RY1, NSMCE1, MALSU1, MOSPD3, OR5H1, RAB43, POMC, PTPRU, IFIT5, ACMSD, DSG1, LRP12, TIPE3, CNOT2,
CCDC126, PPM1E, GTF2E1, COX8C, GPSM2, MYC, FRMD4A, TMPRSS2, RGMB, JADE3, OTUD3, TNNC1, YIPF4, RALGAPB, MEAK7, H2AC25, MINDY4B, SERTM2, NHERF4, ARHGAP11A-SCG5, OR52N5, WDR17, CLEC4A, CHCHD5, STIM1,
AARD, WDR3, KRTAP19-3, SLC19A1, ADAMTS19, METTL21C, DCLRE1B, TCAF1, CRLS1, BTK, ENPEP, SEMA6D, PDE6C, BCL2L2-PABPN1, CD2, PLEKHG7, RPL36A, TMEM179, ZNF445, RANGRF, ACYP1, COMMD5, GCNA, LOC101928965, SLC60A2,
CT45A8, FCER1G, ITCH, FAM151A, MCCC1, OR8J2, COX5A, TRMT112, CRCP, TP63, RHBDD2, HLA-DQA2, SIRPD, TAS2R20, OR5W2, RPS21, TRIM59, NREP, CLASRP, CDH15, AKNAD1, TPSB2, OTUB1, POLR3G, HOXD4,
RBCK1, TMEM207, TBC1D19, NAALADL2, LYG1, DDB2, CT55, ERICH5, CNTF, PCTP, ALDH1L1, WDR70, AGO3, PHYHD1, LDLRAD4, KCNJ15, LACTB, OR2H1, GRIK5, ATP6V1C1, TAS2R40, NMRK2, DNAH9, MEIOB, PPP6R3,
TRIM64C, SPINT2, AMPD1, AREG, PRDX5, GRM3, SNRNP70, ALDH8A1, FAM9B, RAD50, MPP7, SUMF2, ASS1, CYP27B1, ATG4D, CFLAR, NT5E, TIMMDC1, KIF24, COPG1, CBY1, PPT2, NAA15, CLCC1, PRKAB2,
FAM3C, NME2, KRCC1, UNC13B, CAPNS1, TMEM248, PCDHB9, LIPH, NIPSNAP3B, ZBTB5, ARID3B, IFNA8, IFT140, HABP2, EIF2AK1, PPP1R15A, ATP13A3, PEX5, PTPRA, PPP1R42, RERG, PPIL2, ZNF575, ZNF578, CENPC,
PPP2R1A, WDPCP, OSCP1, CCDC125, SPDYE17, GKN2, ADPRH, ZNF460, ZNF680, SOAT2, UGT2A1, KGD4, PDCD6IP, OR4A5, SPATA31C1, TUBGCP5, SUDS3, HEXD, CRAMP1, H2AL3, CAVIN4, ZNF723, MEIOC, OTULIN-DT, OR5BS1

Gene set: MSX1
msh homeobox 1. This gene encodes a member of the muscle segment homeobox gene family. The encoded protein functions as a transcriptional repressor during embryogenesis through interactions with components of the core transcription complex and other homeoproteins. It may also have roles in limb-pattern formation, craniofacial development, particularly odontogenesis, and tumor growth inhibition. Mutations in this gene, which was once known as homeobox 7, have been associated with nonsyndromic cleft lip with or without cleft palate 5, Witkop syndrome, Wolf-Hirschom syndrome, and autosomoal dominant hypodontia. [provided by RefSeq, Jul 2008] (NCBI Entrez Gene Database, 4487)
Link: https://ncbi.nlm.nih.gov/gene/4487
